McKusick-Kaufman syndrome
Homo sapiens, GenCC gene-disease validity submissions

Identifier: MONDO:0009367

Genes (1):
- MKKS (MKKS centrosomal shuttling protein): strong (autosomal recessive, Labcorp Genetics (formerly Invitae)) PMID:251330 PMID:282442; supportive (autosomal recessive, Orphanet) PMID:20301675; definitive (autosomal recessive, G2P) PMID:10802661
